GO term: epidermal stem cell homeostasis
Species: Rattus norvegicus
Database: Gene Ontology annotations
Description: Any biological process involved in the maintenance of the steady-state number of epidermal stem cells within a population of cells.
Identifier: GO:0036334
Parent terms: is a homeostasis of number of cells
Aspect: biological process
Evidence codes: ISO sequence orthology

Genes annotated directly (2):
- Ift88 (intraflagellar transport 88): acts upstream of or within, ISO
- Kif3a (kinesin family member 3a): acts upstream of or within, ISO
